Wnt receptor catabolic process
Mus musculus, Gene Ontology annotations

The chemical reactions and pathways resulting in the breakdown of a Wnt receptor. Internalized Wnt receptors can be recycled to the plasma membrane or sorted to lysosomes for protein degradation.

Identifier: GO:0038018
Synonyms: negative regulation of Wnt receptor signaling pathway by Wnt receptor degradation; Wnt receptor breakdown; Wnt receptor catabolism
Parent terms: is a receptor catabolic process; part of negative regulation of Wnt signaling pathway
Aspect: biological process
Evidence codes: IBA biological aspect of ancestor; IEA electronic annotation; ISO sequence orthology; ISS sequence or structural similarity

Genes annotated directly (2):
- Rnf43 (ring finger protein 43): involved in, ISS; IBA; IEA; ISO
- Znrf3 (zinc and ring finger 3): involved in, ISS; IBA; IEA; ISO
